Organism: Homo sapiens
Source: ChEA3, ReMap ChIP-seq library
Content: genes near the strongest ChIP-seq peaks of the factor, merged over experiments

Putative targets (1454):
IKZF1, ITPKB-IT1, ITPKB-AS1, CCR7, ACTB, MKNK2, MIDN, CIRBP, AHNAK, ATP5F1D, PLEC, CBARP, MIR661, SORL1, FSCN1, CSF2, PFN1, ENO3, TMPRSS13, PPP1R14B, MT-TK, MT-ATP8, MT-ATP6, MT-CO2, MT-TD,
MT-TS1, MT-CO3, MIR6747, PLCB3, MT-CO1, MT-TY, SPAG7, MT-TC, MT-TN, MT-TA, MT-TG, MT-TW, MT-ND3, BATF3, MT-TR, MT-ND4L, RHOF, MT-ND2, MT-ND4, MT-TM, MT-TQ, MT-TI, IL1R1, LINC01089, ONECUT2,
SETD1B, MT-ND1, MT-TL1, VSTM2L, MIR6864, FKBP2, MIR6865, MT-TH, HOXC4, MT-TS2, MT-TL2, MT-ND5, MIR4750, RALB, MMP9, ATN1, MT-RNR2, MT-TV, BTBD2, CIRBP-AS1, RARA, SHB, LINC01962, EEF1G, BCL3,
SULF1, MT-RNR1, MT-TF, SLC25A11, SEMA4A, RNF167, CCDC106, NAPSA, CSK, MT-ND6, MT-TE, MT-CYB, NEURL3, MIR4513, TRIM41, MIR4638, HES7, HOXC5, NXPH4, HOXC8, MIR6883, AKT1S1, PNKP, MALAT1, KCNC3,
MIR615, CACNA1G-AS1, TBC1D17, PIEZO1, MT-TT, MT-TP, CACNA1G, U2AF2, MAPKAPK3, GPR137, ALOXE3, CISH, TRIM7, ZNF581, IL6, MIR4505, VEGFB, ZNF580, C12orf57, DEPP1, GATA3, GATA3-AS1, RNU7-1, MIR4736, ENO2,
ZFP36, ELF4, TLCD1, NR1H2, PER1, SLC12A5, RALGDS, SLC12A5-AS1, NEK8, TNIP1, MIR142, GLI1, SHMT2, LINC01603, FAM174C, PTPN6, DNAJC4, MIR4530, MED29, PAF1, CD58, IRF4, GPR132, SNORD4B, NEK6,
SNORD42A, TMEM185B, RMI2, CIMAP1B, GP1BA, H3C2, HOXC-AS1, KREMEN2, MIR8085, H2AC4, TYMP, FIBP, SNORD4A, GRINA, TARBP1, TSPOAP1, SHC1, BHLHE40-AS1, CKS1B, H4C2, CIC, ATOH8, CCDC85B, MIR4258, MIR5684,
JADE2, IL3, CTSW, ZNF784, FUT7, IER5, CDC37, OR2V2, JAKMIP1, TRAF4, MIR23A, TMEM72-AS1, IZUMO4, JAKMIP1-DT, MIR6732, MIR27A, EFEMP2, BHLHE40, LINC01816, PDE4A, RASSF4, JUNB, LRRC47, MIR24-2, PAQR4,
INHBE, BATF, RPLP2, PIDD1, NPDC1, MIR548AC, PLEKHG2, MAPK11, HOXC-AS2, MOB3A, SNORA52, ATF5, PPM1N, TRPT1, SNORD42B, TRIM8, TNFSF9, SLC25A22, RTN2, NUDT22, FLNA, FOSB, WRAP73, FLAD1, CARD19,
IL4I1, ERCC1, PANO1, TP73, NUP62, MIR193B, MIR193BHG, HOXC9, H2BC3, CFL1, ERF, RPL23A, PNPLA2, SLC2A1-DT, RNU6-951P, TPPP, LYST, EMD, H2BC12, ABCA2, SLC2A1, H2AC12, SOCS1, H4C1, ENTPD2,
VAMP2, IL21R, HMGA1, MIR3143, C3orf18, VOPP1, FTL, H3C3, ZC3H12A, BAD, LITATS1, BCL6, MIR6835, RAB34, MIR365A, H3C1, SCO2, PROB1, MIR196A2, MIR1228, LENEP, TUT1, H4C9, MAPK12, LINC02908,
VASP, PAGR1, LINC01768, DLX2, PRRT2, RN7SL473P, RN7SL574P, DLX2-DT, MUS81, HOXC6, TSPOAP1-AS1, RNU6-1149P, DDIT4-AS1, SPATA20, ZBTB7B, KLHDC7B, DDIT4, ARID5A, HEMK1, FGF11, RN7SL600P, SPATA24, MIR1207, PTOV1-AS2, MIR4751,
SNORD96A, NANOS3, PRCC, TNFRSF8, PYGO2, RARA-AS1, SNORD95, CDK6, STK11, MZB1, SERPINB6, MAZ, AURKB, TNFRSF11A, H1-1, BORCS6, CRACR2B, TMEM102, LINC00324, FBXL18, AGPAT3, ICAM1, MRPL24, CDT1, COXFA4L2,
MIR2278, STEAP3, H3C10, MGST3, HSP90AB1, H2AC13, H2AC11, H2BC13, HOXC-AS3, H2BC11, IRF2BP2, CAMTA2, PPP1R9B, MVP, HOXC10, RPL10, STEAP3-AS1, CRTC2, SYNGR3, MIR6088, MIR1469, FNBP1, PKMYT1, MIR4647, ARHGAP45,
H2AC14, RN7SL541P, H2BC14, ZNF512B, ADGRE5, CHRNB1, CEND1, PLP2, UCKL1, MIR6737, PRDX2, ADAMTSL4-AS1, MIR4749, SH2D2A, SMIM29, MIR4257, TMSB10, SLC35B2, NTRK1, IER2, TMEM107, RNU6-471P, LTBP4, STX10, FOSL1,
UBE2M, NFIX, MZF1-AS1, RN7SL566P, MIR1181, PCBP1-AS1, SNORD118, SBNO2, BAX, EML2, LINC02298, TRABD2A, SH3BP1, LINC01011, NQO2, CHMP2A, CTNS, NEURL4, SLAMF1, MAP3K11, HOXB9, SHPK, PPP1R26, PPP1R26-AS1, PCNX3,
AIP, RACK1, TBXAS1, POLD1, SUPT4H1, TM7SF2, SPSB2, AGRN, ZNF598, METRN, EML2-AS1, ADAMTSL4, NPW, RNPEPL1, CD151, BCL11A, HOXB-AS4, MIR6782, CBX7, KMT2B, GFER, NOXO1, HIPK2, MIR3074, NDUFAF3,
MIR425, LINC02900, MIR191, MIR6752, CREB3L4, UCKL1-AS1, ZNF335, KCNK4, SREBF1, HOXB8, DVL2, RASSF5, SPACDR, LSM4, PTOV1-AS1, BEST2, ANKMY1, SLC23A1, IRF5, CATSPERH, VPS51, ISG15, ANTKMT, IKBKE-AS1, NR1D1,
PHF23, DALRD3, ICAM4, SLC39A1, SH2B3, HES4, MCL1, SOCS3, MIR6807, KDM6B, PRICKLE3, MTA2, HDAC10, DLX1, PROCA1, MSL1, MARS1, IRF3, KCNK7, PPP1R3F, BCL2L12, PRRT3, MAPK3, CCND2, MIR27B,
GSK3A, DENND4B, SAMD10, RN7SL836P, MIR196A1, CDCA5, ZFPL1, MIR567, MIR1199, LINC01686, ICAM5, SURF2, SURF1, LRRC23, KCNN3, ISG20L2, SNORA70, LINC01888, RNASEH2A, SAPCD2, PTOV1, FURIN, MIR23B, ANXA6, TOR1A,
METTL25B, RN7SL236P, SNAP47-AS1, CAPN2, UBTF, IL10RA, GABARAP, FBRS, NUAK2, POLR2E, RN7SL219P, MISP3, PGS1, MIR330, NOP14-AS1, MIR4492, LINC01890, DNAJB5, SLC75A1, RNU2-60P, PIM2, MIR4425, NEAT1, MEF2D, IL15RA,
FBXL15, HOXB7, TPI1, DNAJB5-DT, SNORD36C, SMIM1, NCK2, SNORD36A, MICOS13, ACAP1, FMNL1, SNORD36B, TMEM88, PSD, GBGT1, TRIM28, FBXL16, PRRT3-AS1, SNORD24, UPK2, CCND2-AS1, MIR5581, PRMT1, MZF1, CCL17,
C19orf67, HSD11B1L, PRPF6, BCL9L, RN7SL381P, RN7SL525P, MIR5787, UBASH3A, ATXN7L3, GPS2, DUSP28, H1-2, RPL7A, SAMD1, WDR6, MAGIX, MED22, PBXIP1, PPFIA3, LINC02498, TSC22D4, ITPKB, C19orf73, HDGF, ZNF132,
UNC45A, MYO9B, HAUS8, MRPL4, LINC00656, SGCA, CYB5D1, SPEM2, H2BC8, ZNF217, ZEB2-AS1, WDFY4, TAX1BP3, DDX39A, H2AC8, GREP1, NFKBIE, HOTAIR, ZNF324B, ODAD1, H4C11, GNAI2, EMC6, CCL2, RN7SL794P,
H4C5, RGS16, NR2F2-AS1, EMP3, ANG, FCER1A, RNASE4, DPH1, HDDC3, CBX8, RNU6-2, LINC01775, CNN2, TMEM259, PIGS, MIR1205, ZNHIT2, ANKRD33B, TRMT61A, RNF19A, LMNB2, TRIP10, CALR, HYAL2, SATB2-AS1,
GPR108, ZFPM1, PRR19, H2BC7, MIR324, H2AC7, MIR6515, CATSPERZ, ALDOC, RN7SL363P, SLC35A2, MIR132, MGAT4B, OVCA2, MIR212, RN7SL649P, FERMT3, RNU6-777P, RN7SL775P, EFNA2, ESRRA, SURF4, HAGHL, CCDC78, PAX5,
STKLD1, ABCA7, VGF, MIR6791, TUSC2, LMNA, GDPD3, PRR14, SQSTM1, VEGFA, ZBTB45, LINC00604, TOR1B, MIR612, TNPO3, EEF2K, NAGLU, FOXP3, GNA12, GFI1, SH2D3C, H1-3, GET3, SAMD14, TRIR,
RAD23A, EHBP1L1, H3C4, MIR3188, CUEDC2, HIC1, MAN2A2, GADD45B, PRELID1, RAB24, PRR7-AS1, H3C6, HOXC11, JUND, TUBB4A, MEX3A, NYAP1, RTN4RL1, APRT, H4C6, SNN, CDK9, IMPDH2, MIR3960, TAFAZZIN,
PRR7, MIR6731, LINC01841, NR2F2, TNPO2, ZNF865, TUBB4B, PAFAH1B3, RHOC, INPP5D, FBXL19-AS1, IGFLR1, DNASE1L1, FBXL19, TRMT112, PRDX5, DLG4, ZNF34, CTDSP1, ESYT1, NRP2, TAGLN2, ZC3H10, LIN7B, CLEC16A,
MIR200CHG, ST3GAL1, RNU6-767P, ACTG1, GADD45GIP1, RN7SL28P, KMT2A, MIR21, TUBGCP6, MIR548T, REXO4, EIF4A1, UAP1L1, MNT, LINC01977, RASSF1-AS1, EPN3, LCP2, H4C8, TNP2, SNORA48, SPEM1, CAMK1D, ELP5, NFIC,
CAMK2G, NFE2L3, CRIP1, MXD3, APEX1, RN7SL513P, FARSA, ROM1, RAB8B, OSGEP, MIR6850, USP5, PIP4P1, H4C7, H3C7, NRSN2-AS1, PIK3CD-AS1, CDCA3, LINC01823, RPL41, TEDC1, MIR3202-1, SETD1A, H2BC9, ORMDL3,
RPL8, PDXP, ATP2B4, FES, SNORD10, PPDPF, NRSN2, MIR200C, RN7SL688P, GAPDH, ZBTB32, EIF5A, GPX4, XYLT2, GINS2, CDK4, MARCHF9, AP3M2, MCOLN2, LRP1-AS, SNORA67, CCDC167, EML3, TRAF3, SMARCA2,
SLC35B1, RDH5, HOXB6, PPAN-P2RY11, RN7SL395P, PPAN, NFKB2, PRDX3, CD68, HOXB3, PIK3CD, H3C8, H2BC10, CTDNEP1, UNC119, RHOV, CBX3, MRPL49, DNASE1L3, PSENEN, FAM89B, LRRC32, TMEM123, SNORD105, MIR5088,
CKB, MIR141, YIF1A, TAPBPL, LINC00385, FAU, CD63, CD27-AS1, HMGN4, NAT16, SLC34A3, ZBTB7A, U2AF1L4, JTB, ACADVL, IRF1, ADAMTS13, HNRNPA2B1, TMEM134, ADORA3, GARIN4, CIMIP2A, PTMA, SNORD105B, TRIB3,
ARRDC2, LINC01843, EEF1A2, DAND5, KCNN1, RN7SL288P, LRRC3C, NINJ1, INCA1, SMARCA4, EPN1, MIR146B, D2HGDH, CD86, TMPRSS3, LMAN1L, LRP1, ZNF516, RASSF1, TBL3, WDR24, CD44, ZMYND10-AS1, GPR107, P2RY11,
CNIH2, YPEL5, ZMIZ1, MIR1244-1, DDA1, SOX18, TCEA2, BBC3, ZNF516-DT, SYCE3, KIF1C, GIPR, BCOR, ETV7, MPDU1, FIZ1, ANGPTL6, ITGA7, BLOC1S1, DUSP2, RNU7-160P, MIR4653, MIR181C, TMEM187, ASTL,
SAE1, STAT6, DMWD, PTGES2, ORAI3, HNRNPAB, HCFC1, MRPS2, PTGES2-DT, ABHD8, IL2RA, FSCN2, DEXI, CDC6, FARSA-AS1, H4C12, MIR181D, ZNF324, ALPK2, UBC, RNF224, LINC02520, POLR2L, SEMA3B-AS1, ZBTB24,
IFFO2, HYAL1, MIR26B, HSPB1, ZC3H4, AKT1, BMF-AS1, ID2-AS1, SEMA3B, HCFC1-AS1, YWHAQ, MIR33B, MAL, TSPAN4, SETBP1, TBC1D24, BCL2L10, LINC02539, CYP1B1, DNAI3, ZNRD2, PPM1J, ZNRD2-DT, PHF13, MIR647,
WWC3, ZMIZ1-AS1, MIR5188, HNRNPL, MIR6777, MYO1C, SEMA4C, RN7SL619P, RNU6-450P, NSMCE1, TMEM151A, BCL2, LINC02325, ZNF517, STK40, IRAK1, SENP3-EIF4A1, MIR718, RNF126, KLHL21, RAB40C, AP3D1, MIR1229, CCDC9, STPG3,
LINC00384, ADA, MIR6738, DOT1L, TMEM151B, NCAPH2, CYP27B1, GALNT6, JMJD4, RAC3, AP4M1, USP20, MIR155, SLC45A3, LY75-CD302, RNVU1-32, NAB2, RNU1-38P, LY75, GATD1, LONP1, MCM7, ZNF524, SLC25A25-AS1, RAPGEF1,
CYSRT1, MAN1B1-DT, SENP3, OGDH, MAN1B1, MIR3190, QTMAN, CATSPERD, RAB1B, NEMP1, PGPEP1, DCXR, KCTD11, HEXIM1, SLC4A8, ILDR1, EGR1, ITPRIPL2, H4C4, PIERCE1, MIR3621, TCF3, TMOD1, PCBP1, MYB,
OAZ1, C3, JSRP1, JMJD8, MIR1914, PRR34, LMF2, NHERF2, CRELD1, SCAF1, SGMS1-AS1, PECAM1, PCDH1, SFXN4, STPG3-AS1, GSDMB, EEF1AKMT3, MIRLET7BHG, RNU1-150P, ZMYND10, NTN3, TMEM143, HNRNPF, CCDC33, LIN37,
LRRC26, KCNJ5, SGMS1, EFNA3, PRR34-AS1, ZNF446, SYNGR4, MRPL34, CAPN10-DT, CAPN10, NT5C, ID2, MIR6769B, LINC01160, MIR4314, PIM3, LINC01554, GRK2, BNIP5, TMEM273, ARL6IP5, PNP, C9orf78, TRPV2, GYPC,
BRAT1, ARHGAP9, ALOX12B, C21orf91-OT1, UBALD2, MRPL40, KCNJ1, RPL36, PTK6, SHKBP1, GRIN1, FSTL3, PERM1, SYP-AS1, ECSCR, ZBTB42, SPATA2, XKR4, MIF4GD, NELFB, MIR106B, DMPK, MIR93, PRM3, MIR25,
SCYL1, SNHG1, SLC3A2, SNORD25, ZEB2, METTL1, PITPNM1, SNORD26, SNORD27, HSD17B1, SNORD28, SMAD7, PMAIP1, MIR6872, STUB1, RN7SL466P, UBA3, SNORD30, ANXA2R, UCP2, RRAS, SNORD22, EPHA2, CYB561D2, CDAN1,
RXFP4, MIR130B, CHST12, THY1, CD27, MIR301B, STAC3, ATP6AP1, NPRL2, CBX4, RNU6-744P, LINC00881, MIR4491, SEPTIN1, DNMT1, S1PR2, ARFRP1, CCDC124, MARCKSL1, RNF151, RN7SL385P, ANPEP, CIITA, RNF208, EIF3G,
RNU5B-4P, PPP1R16A, ZGPAT, YPEL3, ADAP1, SLC27A5, EN1, LINC01956, DNAJC18, BRD3, MIR4322, HYAL3, NAA80, COPS6, MIR6821, CCL7, ARHGEF1, PPP1R35, FAM50A, CD82, DHRS13, AP1S1, IQCE, MXI1, KCNC4,
ANKRD33B-AS1, STOML1, RAB8A, FOXH1, PML, TMEM210, GRIN2D, STX2, SYP, LINC00184, TMEM95, PLXNA3, TNFSF13, FPGS, C20orf204, MED15, KLHL22, VPS18, SOX15, IL4R, KCNC4-DT, CENPX, UBE2Z, PIH1D1, CD79A,
KDELR1, ALDH16A1, EFNA1, PALM3, CALM2, PPP1R13L, WDR74, RNU2-2, AGAP2, ZFP36L1, KLC1, MAP3K14-AS1, INHBC, POLR1G, LRP8, ELOVL5, LRRC45, RNU7-124P, FCHO1, CASTOR1, C19orf25, CTF1, LINC00880, PKN1, ZNF771,
MICAL1, SNORA78, LRP8-DT, EPB41, LTC4S, ADPRH, MIR6858, SATB2, TAFA3, PLCD3, EPS15, CRIP2, WDR18, CDC42BPG, SNHG9, BAG5, FLT3LG, C20orf144, KIF22, SCARNA12, DDRGK1, IKBKE, RPS2, TGIF2-RAB5IF, COA8,
DVL3, VAMP1, GRIN3B, MYRF, PRSS16, FOXN1, GDI1, RN7SL328P, DAZAP1, HIRA, SLC34A1, MIR1537, IQCN, USHBP1, MIR4690, RHBDL1, MYL6B, ING1, CARS2, MAP2K7, ETV3, CTU2, RNF166, MPND, KLF16,
ANKLE1, RN7SL262P, ACBD4, ZNF503, USP46, RNU6-1255P, B3GAT3, RNF213, USP46-DT, TMEM141, KIFC2, RNU6-416P, DHDH, BCL7C, ZFTRAF1, ZNF503-AS2, TGFBR3L, DBP, C22orf39, TCF7, BASP1-AS1, H2BC15, TGIF2, RNF216-IT1, GGA1,
RNF114, ACTL10, MIR6729, RNF44, SLC37A4, RNU6-456P, DLGAP4-AS1, SOX12, CX3CL1, DPP7, SRP14-DT, RN7SL198P, OTUD5, WDR90, STXBP4, MIR642A, SNORD3J, TMEM243, CD274, LSMEM2, LINC02912, COX11, STAP2, USP2, USP2-AS1,
MIR422A, SH3GL1, SRP14, MIR762, GCSAM, ATP5F1B, ATP8B2, CNPY4, CDK2AP2, LGALS1, IFRD2, TAF6, ANKRD39, H2AC15, BID, LINC00528, FLOT2, ARF1, SNORD59A, TSLIG3C, ZNF48, CBLC, RNU6-1337P, RNA5SP468, C1QL4,
IGSF9B, ZNF213-AS1, RAB3A, ANKRD23, PRM2, RNF157, MIR5695, RAB7A, CD40, POU3F1, LINC02205, UBL4A, CLIP2, VAV2, MIR17HG, MIR5189, SNORA64, PPIL2, IFNGR2, LINC01354, SIPA1, CCDC183, KLC2, RNU6-792P, AQP10,
ZNF3, TMUB2, SNAPC2, MIR17, KCNJ5-AS1, ANKRD13D, MIR18A, CLNK, HRC, MIR19A, MAPKBP1, REEP6, PCSK4, MPV17L2, RNU6-722P, LINC02541, MIR20A, RHOT2, MIR19B1, TBX6, MIR6751, MIR92A1, SLC16A4, MIR3620, MIR6797,
GYS1, ASB16-AS1, TONSL, GGA3, NACC1, BAZ2A, IRF2BPL, MIR5010, SNORA10, RGS14, SYCE2, RUVBL2, STK10, SPATA2L, LINC01012, LINC02288, ABHD6, CCNG2, C1orf35, PA2G4, MIR4713, TMEM145, LIME1, NAPA, MED11,
DOCK10, MIR6799, LAGE3, ZNF628, MRPS7, SRMS, RAB13, RNU6-1248P, PUSL1, MIR4761, GAMT, GOLGA7B, SNORD41, MAPK9, GPR15, METTL26, ZHX2, UBE2I, MCRIP2, FNDC11, MAPKAPK2, PRMT2IP, TMEM190, SEPHS1, SLC29A1,
TRMT1, SURF6, TRAF1, MIR6768

Transcription factor: NFKB1 (nuclear factor kappa B subunit 1)
